Organism: Homo sapiens
Source: Human Phenotype Ontology gene annotations

Genes with this phenotype in their diseases (1):
- SLC1A1 (solute carrier family 1 member 1): Dicarboxylic aminoaciduria (ORPHA:2195, very frequent)

Phenotype: Increased urine glutamate level
An increased concentration of glutamate in the urine.
Identifier: HP:0033094
Synonyms: Increased glutamic acid in urine
Parent terms: is a Increased glutamine family amino acid level in urine
